Disease: autosomal dominant dyskeratosis congenita 2
Species: Saccharomyces cerevisiae S288C
Database: Alliance of Genome Resources disease annotations
Description: A dyskeratosis congenita that has material basis in an autosomal dominant mutation of the TERT gene on chromosome 5p15.33.
Identifier: DOID:0070016
Synonyms: DKCA2
Parent terms: is a Autosomal Dominant Dyskeratosis Congenita
Evidence codes: IEA electronic annotation

Associated genes (1):
- EST2 (telomerase reverse transcriptase): implicated via orthology, IEA based on TERT (Hsa)
